Organism: Homo sapiens
Source: DisGeNET, all sources
Class: Pathologic Function

Score 0.3 or more (8):
ADRB1, ADORA1, ADORA2A, ALDH2, DMD, GAA, IGF2R, TNF

Score 0.1 to 0.3 (1):
POSTN

Score below 0.1, mostly text-mined (2):
- EDN1 (endothelin 1)
- NPPB (natriuretic peptide B)

Disease: Ventricular Dysfunction
UMLS: C0242973
